Disease: Severe lactic acidosis
Species: Homo sapiens
Database: DisGeNET, all sources
UMLS: C1839436
Class: Finding

Score 0.1 to 0.3 (8):
HLCS MT-TE MT-TT PDHA1 COQ2 TRMU PDSS2 SLC25A26
